Mendelian susceptibility to mycobacterial diseases due to complete IL12RB1 deficiency ORPHA:319552
Homo sapiens, Enrichr library Orphanet Augmented 2021

Set type: genes associated with a disease
Resource: http://www.orphadata.org/

Genes (101):
IL21R PTPRC GPR132 CNR2 DOCK8 TRAF3IP3 ACAP1 ZC3H12D RHOH P2RY10 SASH3 PTPN7 CD3G GNLY P2RY8 LAX1 TASL KLHL6 CD84 PSTPIP1 SNX20 JAK3 GPR18 SLA2 ITK
PATL2 GIMAP2 LST1 GBP5 NCF1B APOBEC3G LILRB1 BIN2 PARVG CYTIP MAP4K1 CEACAM21 NCKAP1L CYTH4 SP140 CLEC2D CTSW SCIMP TAGAP CD48 MYO1G DPEP2 HSH2D CD52 TBC1D10C
DOK2 NKG7 SEPTIN1 EVI2B SIGLEC10 LCP2 S1PR4 CD37 SLAMF1 TIPE2 GVINP1 NLRC3 CCL5 ARHGAP9 CD244 GPR65 IL12RB1 MEI1 CD226 C16orf54 CD6 ARHGAP15 SLAMF6 LY9 FGD2
WAS RASAL3 IKZF1 PTPN22 LAIR1 IL2RG TMC8 CXCR3 GMFG RCSD1 LAT2 ITGAL SPN ARHGAP30 MYO1F CD53 IL16 VAV1 PYHIN1 PIK3CG ZBP1 CCR4 NCF1 CCDC88B LAT
IKZF3
